Compound: Rufinamide
Species: Homo sapiens
Database: DSigDB
Evidence: approved drug, PubChem bioassay activity

Targets (11):
- CBX1 (chromobox 1): Potency 0.006 uM
- SCN10A (sodium voltage-gated channel alpha subunit 10)
- SCN11A (sodium voltage-gated channel alpha subunit 11)
- SCN1A (sodium voltage-gated channel alpha subunit 1)
- SCN2A (sodium voltage-gated channel alpha subunit 2)
- SCN3A (sodium voltage-gated channel alpha subunit 3)
- SCN4A (sodium voltage-gated channel alpha subunit 4)
- SCN5A (sodium voltage-gated channel alpha subunit 5)
- SCN7A (sodium voltage-gated channel alpha subunit 7)
- SCN8A (sodium voltage-gated channel alpha subunit 8)
- SCN9A (sodium voltage-gated channel alpha subunit 9)
